Organism: Homo sapiens
Source: GeneSigDB
Tissue: Breast
Study organism: Human
Platform: affy_U133A
Source paper: PMID 18381933, SuppTableS41

Genes (821):
MACROD1, BTG2, TMEM106C, LCP1, MSL3, PPP1R3C, FADS2, N4BP2L2, TCEAL4, ME3, DNAAF2, AC040173.1, ATXN10, SBNO2, CHPT1, LAD1, SFRP1, ELF2, MST1, PSMD1, BNIP3L, ANXA9, PEBP1, ZNF395, HEBP2,
RUNX1, IRF8, CDC20, CORO1C, GOSR1, CTR9, CCNG2, BBOF1, WFDC2, ATP9B, UBE2N, LONP2, COASY, FGFR1, ZNF106, SERPINI1, GOLGA8A, MYH11, TARBP1, APBB3, STAG2, ZNF7, PTHLH, FUT8, TNKS,
AMIGO2, NEDD4L, TFAP2A, EGFL8, ZBTB20, SOX11, STX16, CMC2, CDK2AP1, TMEM165, PCMTD2, SPR, PSMB2, TSNAX, LBR, MEAK7, F11R, PTPRC, RALA, SEC63, ERLIN2, HEBP1, SPRY2, GPHN, DCTN6,
FAAH, PHGDH, KDM4B, PRSS23, ABLIM1, S100A11P1, DNALI1, ITPR2, TMSB10, CDC23, WDR19, ROBO1, MYB, CKAP4, MLF1, CFAP69, CBX7, FZD3, ERBB4, NME3, WSB2, ATP1B3, KIAA0319L, AK4P3, SYNGR1,
RAP2B, AC012379.1, BCAT2, GLA, SMC6, KCMF1, L3MBTL1, ZNF512B, ADAMTS5, KIFBP, CLCA2, AP1AR, DNAAF4, COX6C, TNFRSF12A, PKN2, DOCK1, NDUFAF3, GATAD1, MAOA, NFIL3, DNAJC15, SMARCA4, HIF1A, MAP2K4,
AKAP11, GABRP, TRAPPC11, TESMIN, CDR2L, IFT74, PAXIP1, CLK1, CEP43, KDM3B, ARMCX2, STC2, NUP155, NUP210, POLB, CADM1, DNMBP, AP001062.8, BTN3A3, PLA2G6, MSMO1, COTL1, FNTA, SUSD4, IGF1R,
CRELD1, NTRK2, POGZ, CASP8, ADIRF, GLI3, THY1, SH3BGR, KANK1, ADCY6, SRR, TOGARAM1, SELENBP1, CD302, MAN2A2, RETSAT, KDM7A, AHSA2P, RET, HERC2, BHLHE40, FBP1, LTBP3, MOAP1, N4BP2L1,
TRAK1, CYP2B6, FXR1, TMEM80, FAN1, APBB2, IKBKB, FRY, ASB13, IL6ST, TMUB2, NBR1, AGTR1, SP110, SEL1L3, NGRN, MARCKS, ARMCX1, KCNE4, TBC1D12, RABL2B, S100A11, USP48, SOX10, RETREG2,
ABCA5, AP3S2, KMO, LMAN2L, DAPK1, ZNF264, WHRN, TRPV6, STRN, NENF, KCTD9, FLNB, NT5DC2, NDFIP1, PIGT, ADCY1, SPTSSA, NAV2, ATP6AP1, LRP2, VAMP2, SRRM2, VEGFA, FUCA1, SFI1,
HDAC5, KRCC1, AE000661.28, LZTFL1, CIRBP, MAGI1, SSR1, TCTN1, SCUBE2, TLE2, MYO10, FGFR2, UPF3A, INPP5J, IGF2R, SLC37A1, BTF3, IFT140, FDPS, CELSR2, RABEP1, NECAB3, CARD10, IL7R, TTLL3,
PIGP, KRR1, GLT8D1, UBR5, CACNA2D2, TRIM33, ARFGAP2, SLC7A6, KAT6B, TSPAN3, MAP2K7, PTPN9, TCAP, DZANK1, SPTAN1, CHN1, SPTLC2, TRIOBP, MARK4, PER3, ZNF580, HADH, SLC39A14, FUT3, ZDHHC3,
NCOR2, EEF1A2, TTC38, NNT, FA2H, MCFD2, CTSF, INTS9, DCAF10, PGAP3, CTA-384D8.32, C1orf21, S100A10, GNB5, TBL1X, CORO1A, IL2RG, NFE2L1, RP4-775C13.1, SDC1, SLC16A4, SMURF2, KYNU, H2AJ, NAPA,
FBXW4, CA12, ZNF76, EVL, MINDY1, SMARCA2, DDHD2, ALDH6A1, OXTR, MAOB, CSNK1A1, SIDT2, CELSR1, MYH10, MED13L, GMPS, RP11-244H3.2, DDX39A, TBC1D9, IRS2, KDELR2, DACH1, ARHGAP5, ZNF358, TCP1,
CNOT7, CRIM1, ACOT9, ZNF587, EP300, FAR2, AL121928.1, DDX18, PSME4, TNK2, SKP1, CST3, CDK5RAP3, BTG3, COA7, TRPS1, ITGB2, ICAM1, TNFAIP8, EVI2B, NAB2, LMF1, AARSD1, HMGA1, HILPDA,
DOCK2, CUL5, NECTIN2, ERP44, RSBN1, SUOX, SERPINA5, GSR, SPECC1L, KLHDC2, HNRNPDL, ATN1, KAT6A, MRPS14, SLTM, HMGCL, FAM193A, SLC39A6, AKR7A2, RPS20P22, TSPAN31, DCTD, CAMSAP1, ABHD14A, TUBG2,
AKR7A3, TMBIM4, MAPRE2, CAP2, TES, FOXP1, WASHC4, LUC7L2, OVOL2, WWP1, SYT17, MZT2B, CYB5R1, NOVA1, ARHGAP19, FBXO16, CETN3, RP11-111F16.2, WDFY3, FEM1B, CLN5, ABCD3, DIXDC1, AGFG1, CDKN1B,
TBC1D17, IDS, HEXIM1, UBE3A, GSTM4, CSRP2, TIGAR, SNRNP70, TFRC, ASAH1, BRAP, NAV3, GLUL, TBX3, NR1D2, B3GNT1, NUDT21, DCAF8, TECR, RGL2, RAB5IF, MINDY2, H2AZ1, LETMD1, RRM2,
ANKRD28, PSMD7, TMEM208, SNX3, PIGN, TCEA2, ARPC2, FAM234B, PPIP5K1, CYP1B1, G6PC3, AC006978.6, CD99, RGS5, ASMTL, SAP18, ERBB2, SCARB1, TRMT1L, CXCR4, PPP2R2A, GPATCH8, CALCOCO1, DNAAF11, SLC6A14,
R3HCC1, DNAJC12, FBXO2, WRN, SUB1, BICRAL, SIAH2, PCSK6, AC024270.1, ABCA3, PDIA6, AGL, BBS1, ADGRL1, EZR, RBBP8, SMARCC2, ZNF500, STX7, MPHOSPH6, MCM4, RP13-672B3.2, VPS37B, HAGH, MRPS30,
ATF6, SERPINA3, DONSON, TUSC3, CHFR, CALU, RETREG3, EIF1AX, BMPR1B, SLK, BCAM, TRBC2, KIF5C, ORAI3, CAMLG, GREB1, GLOD4, CAP1, DENND1B, S100A13, P4HTM, SDC4, ESR1, PTN, KIAA0040,
PLCB4, C3orf18, ADAM15, FAM149B1, SYNCRIP, ATRN, HMGCS1, C5orf15, WFS1, GMPPA, TRBV19, PFKM, GCH1, SDR39U1, FBXL2, NIPAL3, BRD3OS, PURA, TSLIG3A, PKD2, IGFBP4, AL121833.1, ABCG1, SORBS1, RP11-317N8.2,
SGK3, RFTN1, NPEPL1, ACTR3, HMG20A, IDH2, MME, MYL6B, DNAJC10, GRB7, GLYR1, EIF4EBP3, ITGB5, YAP1, Y_RNA, PGK1, NPEPPS, TCEAL1, CSGALNACT1, ELAPOR1, CUTA, OSTF1, SMCO4, PLEK, PPP6R2,
FAM114A2, IFT38, STXBP3, DBNDD2, ARL1, SKIC8, BAG1, LCMT2, WASHC5, FARP1, ICMT, GORASP2, TCF3, PLEKHB1, XPO7, DMXL1, OPRPN, ZNF688, LMBRD1, TVP23B, TXNDC5, PTPN13, FBXO9, INAVA, WDR6,
ZNF44, DNAJC7, MATN2, PIEZO2, F8, PISD, TRIM52, MYD88, SLC35E2B, HNRNPD, STAG3L1, NAT1, MAST4, ZNF444, PTP4A2, BSDC1, ACVR1, MARS1, TMEM115, ZC3H14, RTN2, DYRK2, KCTD5, MLPH, PMEPA1,
TLE3, SPIN2A, KLHL21, COG7, NCBP1, PLIN2, LIMS1, MEIS3P2, VMP1, ADCY9, ENO1, FAM8A1, ERGIC2, DCTN4, PDP1, PAN2, RSU1, P3H4, CREBL2, CCT5, EZH1, PARP6, TMPRSS6, DDAH1, KPNA1,
CNNM4, GSAP, MATCAP2, RABGGTB, ATG5, AMFR, MAP3K12, UBE2A, MAPKAP1, AHCYL1, CCL5, ARHGAP33, PRPF38B, KRT7, MT1E, SMARCD2, KAT2A, TRAF5, GGA2, C2CD5, EPHX2, NMI, NOS1AP, STS, RERE,
FRAT1, CLSTN2, PLAU, HDAC1, DNASE1L2, DDX17, NUCB2, CHRD, GIGYF2, LAMB2, WAPL, SLC67A1, EFHC1, BECN1, METTL25B, PPP1R10, MLST8, KIF13B, GLRX3, NOL7, PKP4, P2RX4, ICAM3, GATA3, GTF2I,
AK4, VCAM1, PADI2, MAP4K4, AC010724.1, PTMS, PLEKHA5, RNASEH1, MAPT, GALE, FAM89B, PDLIM5, DCPH1, LRBA, AC124303.3, ARPC5, YBX1, SERPINB9, ELOVL2, U2SURP, SH2B1, RANGRF, STARD13, CPB1, BCL2,
STK32B, RALB, PSME3, SIK3, RALGAPA1, FBXL5, TERF1, NF1, AMT, MT1F, PEX5, CHMP5, MAP2K5, C12orf43, COX19, SMARCD3, MADD, SEMA3F, SRSF11, ATP8B1, SAV1, TM7SF3, TMEM132A, MST1L, PTPRA,
ANGEL2, PTOV1, MED8, TMPRSS3, CEACAM5, XBP1, VPS39, RFNG, PXMP4, BRD8, SYBU, MYOF, FAM131A, DMAC2L, PHF3, STK10, TPBG, CRYZL1, PER2, BLTP1, TPM4, SEMA3B, GSTM1, TTLL7, RBM10,
ITPR1, MYG1, IDUA, ITGB6, MPZL1, BCKDK, HCFC1R1, CDV3, MAPK6, IL13RA1, CD52, CTSC, SOCS5, NRIP3, MTFR1, MFAP1, ABAT, RASA4, CSAD, NIPSNAP2, CEP104, PHF1, HIPK2, JPT1, RBM22,
POR, NRIP1, SLC24A1, N4BP1, GGCT, SEC61B, SNX1, TUBB, SRI, CCL19, C1RL, LDLR, KCND3, ZNF280D, JADE2, FCGRT, ARL3, UTP14C, SORBS3, PCM1, CERS2, SPATS2L, PMAIP1, DNAJC16, KCTD3,
HMGN4, COPS4, ITGBL1, PBX1, SLC31A1, SMAD3, MZF1, NUMA1, PLAT, LPP, MRNIP, FAM110B, PDZK1, RB1CC1, LIN7C, DYNLRB1, IRS1, GALNT1, OSBPL1A, TLE1, RMND5B

Signature: Breast_Vincent-Salomon08_1001genes
1001 genes exhibiting an interquartile range of >2
